Set: CTCF 18555785 Chip-Seq ESCs Mouse
Species: Mus musculus
Database: Enrichr library ChEA 2022
Study: PMID:18555785
Set type: target genes near binding peaks of a transcription factor in ChIP experiments
Resource: https://maayanlab.cloud/chea3/

Genes (1492):
Aamp, Abca12, Abcd3, Abi1, Abi2, Abl2, Abtb2, Acadl, Acbd3, Acbd6, Accsl, Acmsd, Acot11, Acoxl, Acss2, Actr1b, Actr3, Ada, Adam23, Adamts4, Adamtsl2, Adar, Adcy10, Adh5, Adh7,
Adhfe1, Adipor1, Adora1, Adra1d, Adra2b, Aff3, Agap1, Agfg1, Agpat2, Agxt, Ahctf1, Ahcy, Aim2, Akt3, Aldh9a1, Alkbh3, Alpi, Als2, Anapc1, Angel2, Angpt4, Angptl1, Ankar, Ankmy1, Ankrd13c,
Ankrd16, Ankrd23, Ankrd44, Ankrd45, Ano3, Ano7, Aox1, Ap1s3, Ap4e1, Apcs, Apip, Apoa2, Apobec4, Aqr, Arfgef1, Arfrp1, Arhgap11a, Arhgap15, Arhgap21, Arhgap30, Arhgap40, Arhgef4, Arid1a, Arid5a, Arl4c,
Arl8a, Armc3, Armc9, Arpc2, Arpc5, Asb1, Asb18, Asnsd1, Aspm, Ass1, Astn1, Asxl1, Atf3, Atf6, Atg16l1, Atg4b, Atic, Atoh8, Atp1a2, Atp1a4, Atp1b1, Atp2b4, Atp6v1g3, Atp6v1h, Atp8b4,
Atp9a, Atrn, Aven, Avp, Avpr1b, B3galt1, B3galt2, B3gat2, B3gnt7, B4galt3, B4galt5, Bag2, Bahd1, Banf2, Bard1, Barhl1, Batf3, Baz2b, Bbox1, Bbs5, Bcas1, Bcl2, Bcl2l1, Bcl2l11, Bdnf,
Bend6, Bend7, Bfsp1, Bivm, Blvra, Blzf1, Bmf, Bmp2, Bmp7, Bmpr2, Bok, Boll, Bpi, Bpnt1, Btbd3, Btg2, Bub1b, Bzw1, C1ql2, C1ql3, Cab39, Cacna1e, Cacna1s, Cacnb2, Cacybp,
Cadm3, Camk1g, Camk2d, Capn2, Capn3, Capn8, Caprin1, Carf, Casp8, Casq1, Casq2, Cat, Catsper2, Cbfa2t2, Cbln4, Ccdc121, Ccdc150, Ccdc32, Ccdc34, Ccdc73, Ccdc93, Ccl20, Ccndbp1, Ccnt2, Ccnyl1,
Cd2, Cd244a, Cd247, Cd28, Cd34, Cd44, Cd46, Cd48, Cd55, Cd82, Cd84, Cdan1, Cdc123, Cdc14a, Cdc42bpa, Cdc73, Cdca7, Cdh19, Cdh20, Cdh22, Cdh26, Cdh4, Cdh7, Cdk15, Cdk18,
Cdk5r2, Cdk5rap1, Cds2, Cel, Celf1, Celf2, Cenpf, Cenpl, Cep152, Cep170, Cep250, Cep350, Cfc1, Cfh, Cfhr1, Cflar, Chac1, Chchd5, Chd6, Chgb, Chi3l1, Chit1, Chml, Chmp4b, Chpf,
Chrm4, Chrna1, Chrna4, Chrnd, Chst10, Chst14, Ciao1, Cited4, Ciz1, Ckap2l, Clasp1, Clca1, Cnga3, Cnih3, Cnih4, Cnn3, Cnnm3, Cnnm4, Cnst, Cntn2, Col19a1, Col20a1, Col3a1, Col4a3, Col4a4,
Col5a2, Col9a1, Col9a3, Commd3, Commd9, Copa, Cops2, Cops5, Cops7b, Cops8, Coq10b, Cox4i2, Cox5b, Cpa6, Cps1, Cpxm1, Cr1l, Crb1, Creb1, Creg1, Creg2, Crispld1, Crls1, Cryba2, Cryga,
Crygb, Crygc, Crygd, Cse1l, Csf1, Csnk2a1, Cspp1, Csrnp3, Csrp1, Cst3, Cst7, Cst8, Cstf3, Ctcfl, Ctdspl2, Ctla4, Ctnnbl1, Ctnnd1, Ctse, Cubn, Cul3, Cux1, Cxcr1, Cxcr2, Cxcr4,
Cyb5r1, Cyp20a1, Cyp24a1, Cyp27a1, Cyp7b1, Dab2ip, Dapp1, Dars2, Dbi, Dcaf6, Dcaf8, Ddr2, Ddx18, Ddx31, Ddx51, Ddx59, Dedd, Cr2, Degs1, Dennd1b, Dennd2d, Depdc7, Des, Dgkd, Dhrs9,
Dhx35, Dhx9, Dis3l2, Dlgap4, Dll4, Dlx1, Dlx2, Crp, Dnajb2, Dnajc1, Dnajc10, Dnajc24, Dner, Dnm3, Dnmt3b, Dnpep, Dock10, Dok5, Dpp10, Dpt, Drc8, Dsel, Dsn1, Dst, Dstn,
Dstyk, Dtd1, Dtl, Dtwd1, Duox1, Dusp10, Dusp12, Dusp15, Dusp2, Dusp23, Dut, Dync1i2, Dyrk3, Dytn, E2f1, Ebf4, Ecel1, Echdc3, Edem3, Edn3, Eeig2, Efcab7, Efhc1, Efhd1, Egfl7,
Ehd4, Ehf, Ehmt1, Eid1, Eif2ak4, Eif2d, Eif3j1, Eif3m, Eif4e2, Eif4g3, Eif5a2, Eif5b, Elf3, Elf5, Elk4, Elmo2, Elovl6, Elp4, Emilin3, En1, Enah, Enkur, Epha4, Ephb2, Ephx1,
Eps15, Erbb4, Ercc5, Espnl, Esrrg, Etnk2, Evx2, Exd1, Exo1, Eya1, Eya2, F11r, F13b, F5, Faah, Fabp5, Fahd2a, Fam110a, Fam117b, Fam124b, Fam135a, Fam163a, Fam168b, Fam171a1, Fam171b,
Fam174a, Fam178b, Fam20b, Fam72a, Fam78b, Fam98b, Fap, Farp2, Farsb, Fastkd2, Fat4, Fbln7, Fbn1, Fbxo28, Fbxo36, Fbxw5, Fcamr, Fcer1a, Fcer1g, Fcgr2b, Fcrl6, Fcrla, Fcrlb, Fermt1, Fev,
Fgf7, Fhl2, Fibcd1, Fibin, Fjx1, Fkbp1a, Flg2, Flrt3, Fmn1, Fmn2, Fmo1, Fmo2, Fmo3, Fmo4, Fmod, Fn1, Fnbp1l, Fndc7, Foxa2, Foxd2, Frmd5, Frrs1, Fshb, Fsip1, Fubp3,
Fzd5, Fzd7, G0s2, G6pc2, Gabpb1, Gad1, Gad2, Ganc, Garnl3, Gatad2b, Gatm, Gbx2, Gca, Gdap1, Gdap2, Rgs16, Gfra4, Ggt7, Ggta1, Ghrh, Ghsr, Gigyf2, Gin1, Gins1, Glb1l,
Gle1, Gli2, Glis1, Glrx2, Gls, Glul, Gmppa, Gnai3, Gnas, Gnb4, Golt1a, Gon4l, Gorab, Gorasp2, Gpa33, Gpat2, Gpatch2, Gpbar1, Gpc1, Gpcpd1, Gpr107, Gpr149, Gpr158, Gpr160, Gpr161,
Gpr176, Gpr25, Gpr37l1, Gpr39, Gpr45, Gpr52, Gpr55, Grem1, Grem2, Gsn, Gss, Gsta3, Gtf3c3, Gtf3c4, Gtsf1l, Guca2b, Gulp1, Hck, Ppox, Hdac4, Hdlbp, Hdc, Hecw2, Hhat, Hibch,
Hipk3, Hjurp, Hlx, Hmcn1, Hnrnpu, Hoxd1, Hs6st1, Hsd11b1, Hsd17b7, Hsfy2, Hspa12b, Hspd1, Htr2b, Iars2, Ica1l, Icos, Id1, Idh1, Ier5, Ifi209, Ifi211, Ifih1, Ifnk, Ift52, Ift54,
Igfbp2, Igfbp5, Igsf8, Igsf9, Ihh, Ikbke, Ikzf2, Il10, Il15ra, Il17a, Il17f, Il18r1, Il18rap, Il19, Il1a, Il1r1, Il1r2, Il1rl1, Il1rl2, Il20, Il24, Il2ra, Ildr2, Immp1l, Imp4,
Inhbb, Ino80, Ino80d, Inpp1, Inpp4a, Inpp5d, Insig2, Insm1, Ints7, Ipo9, Iqcj, Irf6, Irs1, Ism1, Itch, Itga4, Itga6, Itga8, Itgb6, Itih2, Itih5, Itln1, Itm2c, Itpka, Itpkb,
Itpripl1, Ivd, Ivns1abp, Jag1, Jmjd7, Jph1, Kcnab1, Kcnb1, Kcnb2, Kcne4, Kcng1, Kcnh1, Kcnip3, Kcnj10, Kcnj13, Kcnj3, Kcnj9, Kcnk15, Kcnk2, Kcnn3, Kcnq2, Kcnq5, Kcnt1, Kcnt2, Kctd18,
Kctd3, Kdm5b, Kdsr, Khdrbs2, Kif14, Kif16b, Kif18a, Kif1a, Kif21b, Kif26b, Kif2c, Kif3b, Kif5c, Kifap3, Kin, Kiss1, Klf7, Klhdc8a, Klhdc9, Klhl12, Klhl20, Klhl30, Klhl8, Kmo, Kpna4,
Kynu, Lactb2, Lad1, Lamb3, Lamc1, Lamc2, Lamc3, Lancl1, Lax1, Lbr, Lcn8, Lct, Ldlrad3, Lefty1, Lefty2, Lemd1, Lgr4, Lgr6, Lgsn, Lhx4, Lhx9, Lin7c, Lin9, Lipt1, Lman2l,
Lmbrd1, Lmo2, Lmod1, Lmx1a, Lonrf2, Lpgat1, Lrrn4, Lrp2, Lrrc52, Lrrc57, Lrrc7, Lrrfip1, Lrrn2, Lrsam1, Lsm14b, Ltk, Ly75, Ly9, Ly96, Lyg1, Lyg2, Lypd1, Lypla1, Lyplal1, Macrod2,
Mael, Mafb, Mageb3, Mal, Mall, Maml3, Man1c1, Manbal, Map1lc3a, Map4k4, Mapda, Mapkapk2, Mapkbp1, Mapre1, Marco, Mark1, Mars2, Mbd5, Lpcat4, Mc3r, Mcm10, Mcm3, Mcm6, Mcts2, Mdm4,
Mecom, Med12l, Med27, Meis2, Mettl13, Mettl14, Mff, Mfsd6, Mga, Mgat4a, Mgat5, Mgst2, Mgst3, Mitd1, Mixl1, Mkks, Mllt10, Mlph, Mogat1, Mov10, Mpp4, Mpped2, Mpz, Mpzl1, Mr1,
Mrc1, Mreg, Mrpl15, Mrpl30, Mrpl44, Mrps14, Mrps26, Mrps5, Mrps9, Msc, Msrb2, Mstn, Muc15, Mvk, Mybl1, Mybph, Myl1, Mylk2, Myo1b, Nmi, Myo3a, Myo3b, Myoc, Myog, Myom3,
Myoz2, Myt1, Nab1, Nacc2, Nanp, Napb, Nat10, Nav1, Nbea, Nbeal1, Ncaph, Ncf2, Nck2, Nckap1, Nckap5, Ncoa2, Ncoa3, Ncoa5, Ncoa6, Ncs1, Ncstn, Ndrg3, Ndufa10, Ndufaf1, Ndufb3,
Ndufb5, Ndufs1, Ndufs2, Nebl, Nek2, Nek7, Nenf, Neu2, Neu4, Neurl3, Neurod1, Neurog2, Nfasc, Nfatc2, Nfe2l2, Ngef, Ngf, Nhej1, Nhlh1, Nhlh2, Nif3l1, Nit1, Nkx2-2, Nkx2-4, Nme7,
Nmnat2, Nms, Nmur1, Nnat, Nop56, Nop58, Nos1ap, Notch1, Noxa1, Npas2, Npbwr1, Nphp1, Nphs2, Npl, Npnt, Nppc, Nr5a2, Nrarp, Nrp2, Nrsn2, Nsl1, Nsun6, Ntng2, Nuak2, Nucks1,
Nuf2, Nup188, Nup214, Nusap1, Nvl, Nxt1, Obsl1, Ogfrl1, Oip5, Ola1, Olfm1, Olfml2a, Olfml2b, Olfml3, Opn3, Oprk1, Oprl1, Optc, Optn, Ormdl1, Otos, Otud1, Ovol2, Oxt, P2rx3,
Pabpc1l, Pak6, Pam, Pamr1, Pank2, Pappa2, Paqr8, Pard3b, Pard6b, Parp1, Pask, Patl2, Pax3, Pax6, Pbx1, Pck1, Pcmtd1, Pcmtd2, Pcp4l1, Pcsk2, Pdc, Pdcd1, Pdcl3, Pde11a, Pde6d,
Pdhx, Pdk1, Pdrg1, Pdss1, Pdyn, Pecr, Per2, Pet117, Pex19, Pex5l, Pfdn2, Pfdn4, Pfkfb2, Pfkfb3, Pgap1, Phf20, Phf3, Phlda3, Phlpp1, Pi15, Pid1, Pigc, Pigm, Pign, Pigr,
Pigt, Pik3c2b, Pik3ca, Pikfyve, Pip4k2a, Pkhd1, Pkig, Pkp1, Pla2g4a, Pla2g4b, Pla2g4d, Pla2g4e, Pla2r1, Plcb1, Plcb4, Plcd4, Plcg1, Plcl1, Pld5, Plekha6, Plekhb2, Plekhm3, Plxna2, Pm20d1, Pmepa1,
Pms1, Pnkd, Pnpla7, Pogk, Polr3k, Pomt1, Postn, Pou2f1, Ppfia4, Ppig, Ppil3, Ppip5k2, Ppm1l, Ppp1r12b, Ppp1r15b, Ppp1r16b, Ppp1r1c, Ppp2r5a, Prdm14, Prdx6, Prelp, Prex1, Prex2, Prg4, Prim2,
Prkaa2, Prkab2, Prkag3, Prkcq, Prkra, Prlh, Prnd, Prnp, Prokr2, Prom2, Prox1, Prpf18, Prr5l, Prrg4, Prrx1, Psd4, Psen2, Psmb7, Psmd1, Psmf1, Pter, Ptf1a, Ptges, Ptgis, Ptgs1,
Ptgs2, Pth2r, Ptma, Ptp4a1, Ptpn1, Ptpn14, Ptpn18, Ptpn4, Ptpn7, Ptpra, Ptprc, Ptprj, Ptprn, Ptprt, Tns1, Pycr2, Pygb, Qrfp, Qser1, Qsox1, R3hdm1, R3hdml, Rab14, Rab17, Rab23,
Rab3gap1, Rab3gap2, Rabgap1, Rabgap1l, Rabif, Rag2, Ralb, Ralgapa2, Ralgapb, Ralgps1, Ralgps2, Raly, Ralyl, Ramp1, Rapgef1, Raph1, Rasal2, Rasgrp1, Rassf2, Rassf5, Rb1cc1, Rbbp5, Rbck1, Rbl1, Rbm17,
Rbm38, Rbm39, Rbm43, Rbm44, Rbpjl, Rc3h1, Rcn1, Rcor3, Rcsd1, Rd3, Rdh10, Resp18, Rev1, Rfx8, Rgl1, Rgs1, Rgs13, Rgs18, Rgs2, Rgs20, Rgs4, Rgs5, Rgs7, Rgs8, Rhbdd1,
Rims1, Rims4, Rin2, Rnasel, Rnd3, Rnf114, Rnf149, Rnf152, Rnf2, Rnf24, Sag, Rnpep, Rp1, Rpe, Rpl31, Rpl37a, Rpl7, Rpn2, Rprd1b, Rps6kc1, Rrbp1, Rrp15, Rrs1, Rspo4, Rsu1,
Rtf1, Rxra, Rxrg, Ryr3, S100a10, Sack1c, Sack1d, Sall4, Samhd1, Sardh, Satb2, Scand1, Sccpdh, Scg2, Scg5, Scly, Scn3a, Scn9a, Scrt2, Sctr, Scyl3, Sdccag8, Sdhc, Sec16b, Sec24b,
Sec62, Secisbp2l, Sel1l2, Sele, Sell, Selp, Sema4c, Sema6c, Sema6d, Serpinb10, Serpinb11, Serpinb12, Serpinb13, Serpinb2, Serpinb5, Serpinb7, Serpinb8, Serpinc1, Serpine2, Sertad4, Sestd1, Setx, Sf3b1, Sfmbt2, Sft2d2,
Sgk2, Sgk3, Sgpp2, Sh3bp4, Sh3d19, Sh3glb2, Shc4, She, Shisa4, Sirpa, Sla2, Slamf1, Slamf6, Slamf7, Slamf8, Slamf9, Slc11a1, Slc12a5, Slc12a6, Slc19a2, Slc19a3, Slc1a2, Slc20a1, Slc23a2, Slc24a3,
Slc24a5, Slc26a9, Slc27a2, Slc30a1, Slc30a10, Slc30a4, Slc32a1, Slc35f5, Slc35h1, Slc39a10, Slc40a1, Slc41a1, Slc45a3, Slc4a10, Slc4a11, Slc4a3, Slc5a12, Slc5a9, Slc67a2, Slc9a2, Slc9a4, Slc9a8, Slco4a1, Slco4c1, Slco5a1,
Smap1, Smarcal1, Smg7, Smox, Smyd2, Smyd3, Snap25, Sned1, Snph, Snrnp200, Snrpb, Snrpb2, Snrpe, Sntg1, Soat1, Sord, Sox13, Sox17, Sox2, Sp100, Sp110, Spata17, Spata3, Spats2l, Speg,
Spg11, Sphkap, Spp2, Spred1, Sptlc3, Src, Srgap2, Srp14, Srp9, Srxn1, Ssb, Sstr4, St18, St8sia4, St8sia6, Stam2, Stard7, Stat1, Stat4, Stau1, Stau2, Steap3, Stk17b, Stk25, Stk35,
Stk36, Stom, Stoml3, Stradb, Stx6, Stxbp1, Sulf1, Sulf2, Sumo1, Sun5, Susd4, Svop, Syt13, Syt14, Syt2, Syt6, Tada1, Tagln2, Tanc1, Tasp1, Tatdn3, Tbc1d8, Tbx19, Tcea1, Tcf15,
Tcfl5, Tcp11l1, Tdrd5, Teddm1a, Terf1, Tfb2m, Tfpi, Tgfb2, Tgfbrap1, Tgm2, Tgm3, Tgm5, Tgm6, Tgm7, Thap4, Thbd, Thbs1, Thsd7b, Timm17a, Tiprl, Tlr4, Tm4sf20, Tm9sf4, Tmbim1, Tmc2,
Tmcc2, Tmco1, Tmeff2, Tmem125, Tmem131, Tmem14a, Tmem154, Tmem163, Tmem169, Tmem177, Tmem182, Tmem183a, Tmem185b, Tmem198, Tmem37, Tmem62, Tmem63a, Tmem70, Tmem81, Tmem87a, Tmem87b, Tmem9, Tmx4, Tnfrsf11a, Tnfrsf1b,
Tnfsf18, Tnfsf4, Tnik, Tnn, Tnni1, Tnnt2, Tnp1, Tnr, Tomm40l, Top1, Tor1aip2, Tor3a, Tox2, Tpp2, Tpr, Tpx2, Traf2, Traf3ip3, Traf5, Traf6, Trak2, Tram1, Tram2, Trdmt1, Trim44,
Trim69, Trip12, Trpa1, Trpc4ap, Trpm7, Trpm8, Tsen15, Tsga10, Tshz2, Tsn, Tspan18, Tstd1, Ttbk2, Ttc14, Ttl, Ttll11, Ttll4, Tubgcp4, Twist2, Txndc9, Tyro3, Uap1, Ubac1, Ube2f, Ube2t,
Ube2w, Ubox5, Ubr1, Ubxn4, Uchl5, Uck1, Uck2, Ufc1, Uggt1, Ugt1a1, Ugt1a5, Ugt1a9, Uhmk1, Unc50, Unc80, Usf1, Ush2a, Usp20, Usp21, Usp37, Usp40, Usp50, Usp8, Uxs1, Vamp4,
Vangl2, Vapb, Vash2, Vav2, Vcpip1, Vil1, Vma22, Vps13d, Vps16, Vps18, Vps39, Vps45, Vps4b, Vsig8, Vstm2l, Vsx1, Vtcn1, Vwc2l, Wdfy1, Wdr12, Wdr26, Wdr5, Wdr64, Wdr75, Wdr76,
Wdsub1, Wfdc2, Wfdc3, Wipf1, Wnt10a, Wnt2b, Wnt6, Wt1, Xcl1, Xirp2, Xkr4, Xkr9, Xpr1, Rad51, Xrcc5, Xrn2, Yme1l1, Yod1, Ythdf3, Ywhab, Zap70, Zbed6, Zbp1, Zbtb17, Zbtb34,
Zbtb37, Zbtb41, Zbtb43, Zbtb46, Zc3h11a, Zc3h6, Zc3h8, Zcchc2, Zcchc3, Zdbf2, Zfand2b, Zfp64, Zfyve9, Zhx3, Zmynd8, Zranb3, Zzz3
